Mature progenitor cell, Peripheral blood
Homo sapiens, CellMarker 2.0

Papers: Scalable, multimodal profiling of chromatin accessibility, gene expression and protein levels in single cells. Nature biotechnology 2021 (PMID 34083792)
Tissue: Peripheral blood
Condition: normal

Marker genes (1):
- CD38 (CD38 molecule): experiment (PMID 34083792)
